# PD231958

Organism: Homo sapiens
Source: Probes & Drugs

Targets (7):
- FFP: biochemical pActivity 4.55
- FTL (ferritin light chain): biochemical pActivity 5.0
- HTT (huntingtin): biochemical pActivity 4.45
- LMNA (lamin A/C): biochemical pActivity 4.5
- MAPT (microtubule associated protein tau): biochemical pActivity 4.45
- NPSR1 (neuropeptide S receptor 1): biochemical pActivity 5.4
- RORC (RAR related orphan receptor C): biochemical pActivity 4.68
